# circadian sleep/wake cycle process

Organism: Homo sapiens
Source: miEAA, miRPathDB GO Biological process mature

microRNAs (2):
- hsa-miR-6731-5p
- hsa-miR-8085
